Disease: autosomal recessive intellectual developmental disorder 69
Species: Xenopus laevis
Database: Alliance of Genome Resources disease annotations
Description: An autosomal recessive intellectual developmental disorder that has material basis in homozygous mutation in the ZBTB11 gene on chromosome 3q12.
Identifier: DOID:0081230
Synonyms: mental retardation, autosomal recessive 69; MRT69; NEDMCB; neurodevelopmental disorder with progressive movement abnormalities, cognitive decline, and brain abnormalities; ZBTB11-RELATED CONDITION
Parent terms: is a autosomal recessive intellectual developmental disorder
Evidence codes: IEA electronic annotation

Associated genes (2):
- zbtb11.L (zinc finger and BTB domain containing 11 L homeolog): implicated via orthology, IEA based on ZBTB11 (Hsa)
- zbtb11.S (zinc finger and BTB domain containing 11 S homeolog): implicated via orthology, IEA based on ZBTB11 (Hsa)
